Organism: Homo sapiens
Source: ChEA3 tissue library, prostate
Content: genes co-expressed with the factor in samples of this tissue

Co-expressed genes (300):
MGAT2, DONSON, TMX1, CRKL, GRAMD1B, TMEM245, PDE4A, HEATR5A, CABYR, BRMS1L, ANP32E, PPP2R3C, PNMA2, COCH, SNX6, GLS, STX2, CFL2, PSMD5, TMEFF1, IGFBPL1, KCNK15, SGCE, SLC25A21, DPY19L1,
NKX2-1, RANBP1, ASIC1, B4GALNT1, KLHDC2, USP44, HOXB7, CDC25B, RPL31P11, NKX2-4, ALDH3B1, DNAAF2, FADS1, MFF, EDIL3, UCHL1, LMNB2, SRXN1, MELTF, DPP9, SLC6A6, MYBL1, IL27RA, TOP2A, METTL4,
KIF23, LMO3, ERI1, SNW1, SFTA3, RRP1B, TRIM16L, BMI1, CT83, TRNP1, FANCA, PARP2, POLE2, CEP55, CTDNEP1, BARHL2, TCF3, TEX15, SHC1, SLC4A2, YWHAEP7, LAPTM4B, BCAT1, ZNF280A, UCK2,
PRTFDC1, ESPL1, C11orf86, NQO1, RPRD1A, NIFKP8, HNRNPUL1, RP3-407E4.4, PYGL, SLC17A8, CTB-60B18.10, PRC1, CHRNA5, AC011043.2, AC011841.1, KCNQ3, HMGB3, CBARP, VAPA, CTBP2P4, RP11-535M15.2, ANKRD9, DNMT1, ARRB2, NUDT5,
AXL, PLAAT1, EPDR1, OSMR, CABLES1, CTSA, PITX3, RUMY3, SUPT16H, CDKN2A, SMARCA5, CRK, GOLGA8H, PPP4R3A, KIRREL2, ZFYVE19, PLEKHG4, SH3KBP1, OSGIN1, FOXK2, GTF2H3, MTCL1, NNMT, TXNRD1, AIFM3,
MIS18A, LRR1, TFDP1, ATP10A, SRGAP2B, SBK3, G2E3, SMOX, UHRF1, MCM3, AC011043.1, ARL14EPL, RAB31, VCPKMT, TYMS, CHUK, SMARCD1, MAFG, FRMD5, MRGBP, PCDHA2, NUP37, KPNB1, MBIP, WNT3,
RP11-187C18.4, RP11-561B11.2, PLOD2, METAP2, HAUS2, CHRFAM7A, RACGAP1, PIP5KL1, ORAI1, THAP7, CDRT15P14, EAPP, SCRN1, COQ10A, PSMA6, SAMD1, PTBP1, SLC39A1, CARM1, MCM5, RFWD3, AKR1E2, KIF11, BORA, LHX1,
ADAM11, C1QL1, PRTG, IKBIP, RBBP8, MYO3A, SLC46A3, MIR1915HG, HORMAD2, ARHGAP5, PDXK, PTPN1, SCFD1, DENND5B, DUT, MELK, SHISA7, SPAG5, IQGAP3, KLRF1, HMG20A, FANCG, LRFN4, TRMT61A, RHOF,
PFAS, JKAMP, DSN1, LY6K, TPX2, RNF26, CH17-262O2.1, TEAD4, G6PD, DLX4, CDH24, MSLNL, MSH2, WDHD1, ABHD15, ENTR1, MEIS3P1, SLC35G1, ADD2, ARHGAP11A, HNRNPC, PRPF4, CCR10, ZNF689, AP4E1,
RMI2, CYP2S1, TRAF7, CTD-2319I12.3, TPGS2, SMC2, U47924.6, DAW1, BAZ1A, RAVER1, SAV1, CKS1B, WDR76, KHSRP, ARHGEF39, RFLNB, RCE1, QNG1, LRRC20, CACNG6, CDK2, AGPAT2, OGFOD2, AURKA, CDCA2,
UBE2R2, PLPPR3, CYB5B, ZSWIM9, PRDM13, STRN3, PCGF6, PGP, CHRNB1, LPCAT1, HMSD, DCAF15, TMEM209, LLGL1, RITA1, ALKBH8, RP11-686D22.3, CDCA4, CBR1, KIF18A, NANOS1, ECT2, RAD1, LYAR, PDE4DIPP1,
PHF19, NSD2, CDT1, AURKB, SENP1, PPP2R5E, CD99L2, RPL13, CTSL, PKN3, ANKRD33B, TRIP13, RP11-415I12.2, DESI2, AMFR, MFSD12, PTCHD3P3, RPL12P37, MGAT4B, CRIM1, CA11, SNX21, ARF6, NAGS, METTL1

Transcription factor: YY1 (YY1 transcription factor)
